Disease: long QT syndrome 16
Species: Saccharomyces cerevisiae S288C
Database: Alliance of Genome Resources disease annotations
Description: A long QT syndrome characterized by perinatal onset of markedly prolonged corrected QT (QTc) interval, 2:1 atrioventricular (AV) block, and bradycardia or ventricular tachycardia (torsades de pointes) that has material basis in heterozygous mutation in the CALM3 gene on chromosome 19q13.32. Syncope, cardiac arrest, and sudden death are common.
Identifier: DOID:0070533
Synonyms: CALM3-RELATED CONDITION; LQT16
Parent terms: is a autosomal dominant disease; is a catecholaminergic polymorphic ventricular tachycardia; is a long QT syndrome
Evidence codes: IEA electronic annotation

Associated genes (1):
- CMD1 (calmodulin): implicated via orthology, IEA based on CALM3 (Hsa)
